RNA accumulation: abnormal
Candida albicans SC5314, Candida Genome Database phenotype annotations

Abundance of a specified RNA or class of RNAs.

Genes whose perturbation gives this phenotype (5):
- UBI4 (ubiquitin): overexpression, homozygous diploid, classical genetics, altered transcript levels of cyclins and key transcription factors PMID:40397362
- AGO1 (Ago1p): reduction of function, homozygous diploid, classical genetics PMID:38625945
- ESA1 (NuA4 histone acetyltransferase complex catalytic subunit): reduction of function, homozygous diploid, classical genetics, fails to show transcriptional upregulation during filamentation induction PMID:40795216
- NDT80 (transcription factor): null, homozygous diploid, classical genetics PMID:42042388
- GAR1 (H/ACA snoRNP pseudouridylase subunit): null, homozygous diploid, classical genetics, accumulates unprocessed rRNA, as evidenced by higher levels of ITS1 and ITS2 internal transcribed sp PMID:41105619
